Organism: Homo sapiens
Source: DoRothEA, low-confidence levels D and E
Confidence scale: A (highest, curated) to E (lowest, predicted from motifs or co-expression)

Confidence D, negative mode of regulation (15):
CCL2 CCL5 CDH1 CDH2 CLDN3 CXADR CXCL8 ERCC1 FN1 FOS FOSL1 PEBP1 THBS1 TNF VDR

Confidence D, positive mode of regulation (1):
HBEGF

Transcription factor: SNAI1 (snail family transcriptional repressor 1)
